# adenylate kinase activity (GO:0004017)

Organism: Homo sapiens
Source: miEAA, GO Annotations indirect mature

microRNAs (140):
- hsa-miR-202-3p
- hsa-miR-6832-3p
- hsa-miR-6499-3p
- hsa-miR-324-5p
- hsa-miR-26b-5p
- hsa-miR-513a-5p
- hsa-miR-552-3p
- hsa-miR-298
- hsa-miR-6821-5p
- hsa-miR-4469
- hsa-miR-6779-5p
- hsa-miR-124-3p
- hsa-miR-4739
- hsa-miR-3194-3p
- hsa-miR-7162-3p
- hsa-miR-6831-5p
- hsa-miR-149-3p
- hsa-miR-5010-3p
- hsa-miR-4287
- hsa-miR-7113-3p
- hsa-miR-3135b
- hsa-miR-500b-3p
- hsa-miR-197-3p
- hsa-miR-8055
- hsa-miR-6778-3p
- hsa-miR-4650-3p
- hsa-miR-3184-5p
- hsa-miR-98-5p
- hsa-miR-6127
- hsa-miR-122b-5p
- hsa-miR-4458
- hsa-miR-320a-3p
- hsa-miR-3652
- hsa-miR-6081
- hsa-miR-4484
- hsa-miR-6133
- hsa-let-7d-5p
- hsa-miR-6873-5p
- hsa-miR-6785-5p
- hsa-miR-7160-5p
- hsa-miR-4695-3p
- hsa-miR-4500
- hsa-miR-580-3p
- hsa-miR-3672
- hsa-miR-485-5p
- hsa-miR-4756-5p
- hsa-miR-4795-5p
- hsa-miR-4294
- hsa-miR-891a-3p
- hsa-miR-623
- hsa-miR-4685-3p
- hsa-miR-423-5p
- hsa-miR-6879-3p
- hsa-miR-30a-5p
- hsa-miR-3686
- hsa-miR-504-3p
- hsa-miR-4510
- hsa-miR-6883-5p
- hsa-let-7g-5p
- hsa-miR-215-3p
- hsa-miR-5006-3p
- hsa-miR-6773-3p
- hsa-miR-6768-3p
- hsa-miR-4711-3p
- hsa-miR-653-5p
- hsa-miR-16-5p
- hsa-miR-548an
- hsa-miR-4430
- hsa-miR-24-3p
- hsa-miR-129-5p
- hsa-miR-6867-3p
- hsa-let-7b-5p
- hsa-miR-564
- hsa-miR-4668-5p
- hsa-miR-5693
- hsa-miR-4793-3p
- hsa-miR-95-5p
- hsa-miR-587
- hsa-let-7i-5p
- hsa-miR-4755-5p
- hsa-let-7f-5p
- hsa-miR-8080
- hsa-miR-642a-5p
- hsa-miR-3927-3p
- hsa-miR-1321
- hsa-miR-3679-3p
- hsa-miR-143-5p
- hsa-miR-454-5p
- hsa-miR-3130-3p
- hsa-miR-3714
- hsa-miR-193a-3p
- hsa-miR-4728-5p
- hsa-miR-6807-5p
- hsa-miR-3978
- hsa-let-7a-5p
- hsa-miR-6858-5p
- hsa-miR-6887-3p
- hsa-miR-335-5p
- hsa-let-7c-5p
- hsa-miR-4519
- hsa-miR-92a-3p
- hsa-miR-5698
- hsa-miR-6864-3p
- hsa-miR-3938
- hsa-miR-204-5p
- hsa-miR-122-5p
- hsa-miR-592
- hsa-miR-4704-3p
- hsa-miR-2276-5p
- hsa-miR-5197-3p
- hsa-miR-4710
- hsa-miR-4468
- hsa-miR-142-3p
- hsa-miR-3688-3p
- hsa-miR-6734-3p
- hsa-miR-3613-3p
- hsa-miR-17-5p
- hsa-miR-6130
- hsa-miR-665
- hsa-miR-431-5p
- hsa-miR-7515
- hsa-miR-219b-3p
- hsa-let-7e-5p
- hsa-miR-6884-5p
- hsa-miR-6883-3p
- hsa-miR-4280
- hsa-miR-4478
- hsa-miR-5691
- hsa-miR-1298-5p
- hsa-miR-34a-3p
- hsa-miR-125a-3p
- hsa-miR-6892-3p
- hsa-miR-924
- hsa-miR-6129
- hsa-miR-342-3p
- hsa-miR-211-5p
- hsa-miR-3929
- hsa-miR-6805-3p
- hsa-miR-769-5p
- hsa-miR-6787-3p
